Organism: Danio rerio
Source: Alliance of Genome Resources disease annotations
Evidence codes: IEA electronic annotation

Associated genes (1):
- slc25a12 (solute carrier family 25 member 12): implicated via orthology, IEA based on SLC25A12 (Hsa), Slc25a12 (Mmu)

Disease: developmental and epileptic encephalopathy 39
A developmental and epileptic encephalopathy characterized by global developmental delay apparent in early infancy, early-onset seizures, hypotonia, poor motor function, and hypomyelination in the brain that has material basis in mutation in the SLC25A12 gene on chromosome 2q31.
Identifier: DOID:0080349
Synonyms: AGC1 deficiency; aspartate-glutamate carrier 1 deficiency; DEE39; early infantile epileptic encephalopathy 39; EIEE39; epileptic encephalopathy with global cerebral demyelination
Parent terms: is a early infantile epileptic encephalopathy; is a autosomal recessive disease; is a developmental and epileptic encephalopathy; is a mitochondrial metabolism disease; is a Hereditary Central Nervous System Demyelinating Diseases
